# heterocyclic compound binding

Organism: Bos taurus
Source: Gene Ontology annotations
Aspect: molecular function
Further genes annotated only to more specific terms: 1897
Evidence codes: IEA electronic annotation

Binding to heterocyclic compound.

Genes annotated directly (1):
- APRT (adenine phosphoribosyltransferase): enables, IEA

Identifier: GO:1901363
Parent terms: is a small molecule binding
Child terms with annotated genes: nucleotide binding (1780); nucleoside binding (5); nucleobase binding (2); folic acid binding (3); vitamin E binding (2); biotin binding (2); thiamine binding (1); thiamine pyrophosphate binding (8); lipoic acid binding (1); L-ascorbic acid binding (16); cobalamin binding (6); serotonin binding (10); vitamin B6 binding (55); ADP-D-ribose binding (2); coenzyme A binding (3); acyl-CoA binding (16); leptomycin B binding (1); riboflavin binding (1); enterobactin binding (1)
